Organism: Homo sapiens
Source: Enrichr library DepMap WG CRISPR Screens Sanger CellLines 2019
Set type: genes whose CRISPR knockout reduces the fitness of a cancer cell line
Resource: https://depmap.org/

Genes (457):
KRTAP9-6, TRIM37, NAA30, NUMA1, INTS10, LYZL2, CCNF, PRKD3, KAT7, TVP23C-CDRT4, SETD1B, H2BC17, ARID1A, FURIN, RUNX2, GOLT1B, LAMTOR2, PRAMEF11, SUGT1, RPN2, BCL2, SUZ12, RTCB, CCNC, DNAJB6,
DNMT1, VPS35, COPS3, KRTAP4-7, KRTAP5-5, TCF4, ZC3H3, KDM5C, USP8, HYOU1, PIP5K1A, ACLY, MRPL17, TAF2, TRA2B, ZMAT2, HNRNPA1, ELL2, RPL26L1, CMTR1, NELFE, SLC38A5, CRIPTO, MOB4, COG3,
KCTD10, ZBTB38, UGP2, EAF1, TADA2B, RASA2, TAF1D, CBX3, COXFA4, CTAGE9, CCND2, XCL1, POU5F1, COG1, CHUK, ZNF143, IDI1, GFPT1, RICTOR, PIK3CA, SETD2, KCNJ9, CEP55, TVP23C, NIPBL,
DDTL, SPANXA2, DLST, UTP23, PA2G4, RRAGA, ELP5, SAP130, SUPT4H1, BRD2, MST1, NAA38, MRGPRX3, CDK6, ATP5MC2, MED25, ELOF1, TPI1, EED, MAD2L1BP, GMNN, NME2, RNASEK, CAD, ASH2L,
WDR24, SDHB, SUPT20H, ELP6, CREBBP, CTAG1B, YY1, DDX3X, GPHRB, NBAS, AKAP17A, GCSH, NFRKB, OSTC, RIC1, EAPP, HEATR3, MCPH1, POU2AF1, SEC63, NMNAT1, PGM3, ARHGAP11B, MMGT1, TRAPPC13,
CCDC144A, COQ2, LIMS4, DNAJC9, BAP1, FECH, VOPP1, CDAN1, POTEE, TTF2, FAM86C1P, CARM1, GLRX, ACTR3C, SNRPC, DEFB103B, HSCB, PLCG1, NFYB, IKBKB, PTP4A1, NDOR1, CFL1, AP1S2, DDX11,
SSX4B, EFNA3, DOT1L, AHCY, SNAP23, RNF168, OGDH, TAF8, CD3D, GLS, SOD2, FAHD2B, ZNHIT6, TAF11, LMNA, SNRPA, DHX33, CBFB, MIX23, PPP4R2, TELO2, KMT2A, FLCN, TMEM258, SDHD,
B3GALNT1, GOLGA8M, ACTR1A, PGK1, MTA2, H2AZ1, FDXR, VPS41, NFE2L3, FNTB, DDA1, NXT1, PFN1, DNAJC11, SYVN1, DDX19A, TAFAZZIN, C9orf78, MIS18BP1, PGAM1, SMAD7, WDR59, VTI1B, PPP6C, HSP90B1,
UMPS, MRGBP, TOR1AIP2, CAB39, MAEA, NAMPT, IRS2, VCX2, LGALS9C, INO80B, VPS37A, ALG10B, CCNL1, RELB, SOS1, NUP35, CLDN6, MRPL37, LGALS9, ARHGAP11A, CHCHD3, MED12, BTAF1, MED8, TOMM70,
XPOT, METTL15, SIGLEC11, TRIM28, SLC25A38, SUPT7L, ATP2C1, MED26, SKP2, KEAP1, INTS15, MRPL9, THOC6, SASS6, UBAP2L, METAP1, SLC2A1, CHORDC1, PABIR1, MRPS17, PPIL1, MSTO1, TMEM69, SMS, SEC31A,
YPEL5, ANKRD36, ACIN1, AK2, CDIN1, SREK1, CAND1, NUTM2F, BMI1, YWHAZ, KRT86, SCYL1, RBSN, KRTAP4-4, CITED2, STT3A, GAPDH, TRPM7, CMC1, NDUFB4, TAF5L, CD177, FMC1-LUC7L2, EIF4G1, NOTCH2NLA,
MED1, HNRNPM, TRIM48, MYL12A, IRF4, SFSWAP, ARFRP1, LAGE3, KRTAP5-8, ZMYND8, UROD, DUSP22, THRAP3, NELFA, CENPQ, HAPLN2, HSPD1, NFATC2IP, RBM27, MAU2, IPPK, SUMO1, BUD13, CRLS1, UBE4B,
CDK12, EXOC2, DICER1, MAGED4, NFKB2, ATP1B3, GRAP, SNAP29, VPS33A, TSEN2, CTPS1, SMG7, DROSHA, RIMBP3B, RPN1, INTS5, RBM10, MEF2D, RPL10, ROCK1, CA5A, KAT6A, NRDC, KIF14, MCL1,
TSC2, GTF2IRD2B, CCM2, PFAS, H4C11, RNF4, MLX, USP36, POGZ, MED23, MYH9, H2AC11, ZNF592, MIOS, ISY1-RAB43, VPS16, MTHFD1, UQCRQ, PSMG2, FUBP1, SVBP, SNAPIN, PHC1, OIP5, TADA3,
BRPF1, SKA3, NAA25, VPS39, PRCC, TPRKB, FAF2, HK2, YARS2, XRN1, GTF2H4, NOMO2, POU5F1B, OSBP, LLPH, POU2F1, UPK3BL1, DDX39A, ACTR8, COPS7B, FAR2, AFF1, GPHRA, COIL, NCSTN,
NOL11, TAF13, IPO7, PPP1CA, MAF, MZF1, ENO1, ZMYND11, PRPF39, PIM2, H2AB1, ARID3B, MNAT1, CWF19L2, FCGR1A, RFK, VCX, HOOK1, UNC50, EP300, WAC, HMGCLL1, TADA1, MRPL35, SYT15,
MED29, FAM25A, POTEF, KIF20A, CNPY2, SLC4A7, MED16, ZNF217, RFPL4AL1, ZNF705D, MBNL1, CEP192, SLC16A1, FPGS, ASCC1, H2AC12, PPP2R3C, LOC729020, KIAA2013, ARID4B, IRF2, XRCC3, CIT, NDC1, UBA3,
RAB1B, IGF1R, STIP1, TAF6L, CXXC1, VHL, KDM1A, ZC3H13, NFKB1, CFLAR, MED24, NHLRC2, TGFBRAP1, PTBP1, GLMN, RTRAF, ANLN, PRAC1, UBQLN4, HGS, KMT2E, NSMCE2, GEMIN2, IMMT, WBP1,
RRP36, CCDC12, DNAAF10, DPY30, HSPA6, ACTB, ARF1

Set: KMS-11
